Organism: Homo sapiens
Source: Harmonizome dataset GO Biological Process Annotations 2015
Set type: biological process

Genes (21):
- ACP5 (acid phosphatase 5, tartrate resistant)
- ADRB2 (adrenoceptor beta 2)
- CTNNB1 (catenin beta 1)
- CTSK (cathepsin K)
- GPR55 (G protein-coupled receptor 55)
- IHH (Indian hedgehog signaling molecule)
- IL7 (interleukin 7)
- LRRK1 (leucine rich repeat kinase 1)
- NCDN (neurochondrin)
- NOX4 (NADPH oxidase 4)
- PTH (parathyroid hormone)
- PTH1R (parathyroid hormone 1 receptor)
- PTK2B (protein tyrosine kinase 2 beta)
- RAB7A (RAB7A, member RAS oncogene family)
- RAC1 (Rac family small GTPase 1)
- RAC2 (Rac family small GTPase 2)
- SRC (SRC proto-oncogene, non-receptor tyrosine kinase)
- TNFSF11 (TNF superfamily member 11)
- TPP1 (tripeptidyl peptidase 1)
- TRAF6 (TNF receptor associated factor 6)
- ZNF675 (zinc finger protein 675)

Gene set: bone resorption
The process in which specialized cells known as osteoclasts degrade the organic and inorganic portions of bone, and endocytose and transport the degradation products. (Gene Ontology, GO_0045453)
Link: http://amigo.geneontology.org/amigo/term/GO:0045453
